Organism: Drosophila melanogaster
Source: FlyBase phenotype annotations (phenotypic class, or the anatomical structure affected)

Genes whose perturbation gives this phenotype (2):
- Tig (Tiggrin): Tig<x> PMID:9521906
- Fas3 (Fasciclin 3): Fas3<E25> PMID:9374410; Fas3<Mhc.PC> PMID:9374410

Phenotype: muscle cell of abdominal 2 ventral longitudinal muscle 3
Any muscle cell (FBbt:00005074) that is part of some abdominal 2 ventral longitudinal muscle 3 (FBbt:00058531).
Identifier: FBbt:00000714
Synonyms: A2 VL3 cell
Parent terms: is a muscle cell of A1-7 ventral longitudinal muscle 3; is a abdominal 2 ventral longitudinal muscle cell; part of abdominal 2 ventral longitudinal muscle 3
